Zamifenacin
Homo sapiens, DSigDB

Evidence: PubChem bioassay activity

Targets (3):
- CYP19A1 (cytochrome P450 family 19 subfamily A member 1): Potency 68.5896 uM
- AHR (aryl hydrocarbon receptor): AhR Potency (uM) 54.4827 uM
- NR1H4 (nuclear receptor subfamily 1 group H member 4): Potency 21.8724 uM
